Organism: Mus musculus
Source: miEAA, GO Annotations indirect mature

microRNAs (26):
mmu-miR-150-5p, mmu-miR-105, mmu-miR-290a-5p, mmu-miR-3064-5p, mmu-miR-292a-5p, mmu-miR-30e-5p, mmu-miR-292a-3p, mmu-miR-3471, mmu-miR-362-5p, mmu-miR-376c-3p, mmu-miR-467a-5p, mmu-miR-193b-3p, mmu-miR-149-5p, mmu-miR-5127, mmu-miR-665-3p, mmu-miR-129-2-3p, mmu-miR-129-1-3p, mmu-miR-380-3p, mmu-miR-146a-5p, mmu-miR-5125, mmu-miR-125a-5p, mmu-miR-193a-3p, mmu-miR-3085-3p, mmu-miR-3087-3p, mmu-miR-290a-3p,
mmu-miR-3110-5p

microRNA set: type III interferon-mediated signaling pathway (GO:0038196)
